# regulation of bone remodeling

Organism: Gallus gallus
Source: Gene Ontology annotations
Aspect: biological process
Evidence codes: IBA biological aspect of ancestor; IEA electronic annotation

Any process that modulates the frequency, rate or extent of bone remodeling, the processes of bone formation and resorption that combine to maintain skeletal integrity.

Genes annotated directly (3):
- DLK1 (delta like non-canonical Notch ligand 1): involved in, IEA
- LEPR (leptin receptor): involved in, IEA
- SUCO (SUN domain containing ossification factor): involved in, IBA; IEA

Further genes annotated to more specific terms (17):
A0A8V0YBI2, CARTPT, DCSTAMP, DEF8, GPR137B, GREM1, INPP5D, ITGB1, LOC100859819, MC4R, PDK4, S1PR1, SFRP1, SIGLEC15, SYK, TNFRSF11A, TNFSF11

Identifier: GO:0046850
Synonyms: regulation of bone remodelling
Parent terms: is a regulation of tissue remodeling
Regulates: regulates bone remodeling
Child terms with annotated genes: regulation of bone resorption (16); negative regulation of bone remodeling (6)
